microRNA set: Mup10
Species: Mus musculus
Database: miEAA, miRTarBase mature

microRNAs (6):
mmu-miR-1a-3p, mmu-miR-151-3p, mmu-miR-677-5p, mmu-miR-206-3p, mmu-miR-378b, mmu-miR-463-3p
